Cell type: Cancer stem cell, Uterus, Cervical cancer
Species: Homo sapiens
Database: CellMarker 2.0
Papers: Designing precision medicine panels for drug refractory cancers targeting cancer stemness traits. Biochimica et biophysica acta. Reviews on cancer 2020 (PMID 33188876)
Tissue: Uterus
Condition: Cervical cancer

Marker genes (8):
- KRT17 (keratin 17): reported as CK-17; review (PMID 33188876)
- ALDH1A1 (aldehyde dehydrogenase 1 family member A1): reported as ALDH1; review (PMID 33188876)
- CD44 (CD44 molecule (IN blood group)): review (PMID 33188876)
- PROM1 (prominin 1): reported as CD133; review (PMID 33188876)
- SLC22A3 (solute carrier family 22 member 3): reported as OCT3; review (PMID 33188876)
- ITGA6 (integrin subunit alpha 6): reported as CD49f; review (PMID 33188876)
- SOX2 (SRY-box transcription factor 2): review (PMID 33188876)
- POU5F1 (POU class 5 homeobox 1): reported as OCT4; review (PMID 33188876)
